GO term: synaptic vesicle membrane organization
Species: Bos taurus
Database: Gene Ontology annotations
Description: A process that is carried out at the cellular level which results in the assembly, arrangement of constituent parts, or disassembly of the membrane surrounding a synaptic vesicle.
Identifier: GO:0048499
Synonyms: synaptic vesicle membrane organisation
Parent terms: is a membrane organization; part of endomembrane system organization
Child terms with annotated genes: synaptic vesicle fusion to presynaptic active zone membrane (5)
Aspect: biological process
Evidence codes: IBA biological aspect of ancestor; IEA electronic annotation; ISS sequence or structural similarity

Genes annotated directly (5):
- SYNGR2 (synaptogyrin 2): involved in, ISS; IBA
- SYNGR4 (synaptogyrin 4): involved in, IBA
- TOR1A (torsin family 1 member A): involved in, IEA
- SYNGR3 (synaptogyrin 3): involved in, IBA
- AP3D1 (adaptor related protein complex 3 subunit delta 1): involved in, IBA

Further genes annotated to more specific terms (5):
SNAP47 SNAP29 STX1B SNAP25 STX19
